# LHX5 (LIM homeobox 5)

Organism: Homo sapiens
Source: ChEA3 tissue library, brain
Content: genes co-expressed with the factor in samples of this tissue

Co-expressed genes (300):
PAX2, LHX1, LBX1, KLHL35, OTP, EBF3, ROBO3, TUBB2B, SCRT2, CSAG3, GPC2, CDKN1C, SBK1, MADCAM1, MAP2K1P1, SKOR1, MYLK2, SLC6A5, DCC, FAM86LP, EPB41, RP11-350O14.18, RP5-875H3.2, DPYSL3, GDAP1L1,
SKOR2, TUBB3, CYTH2, NNAT, NKX1-1, SMPD3, FIMP1, RGMB, CTD-3116E22.6, RPL23AP47, KDM6B, TLCD3B, MAP6, INA, C1QL4, DPYSL5, EEF2, PHF21B, INSYN2A, ADAMTS7, NREP, ELAVL3, TUBB, MAGED4, DBN1,
MAGED4B, THSD7A, ONECUT1, HCN4, NOVA2, PLPPR3, PCBP4, KIF21B, ARHGAP33, IGLON5, PLXNA3, NKAIN1, UNCX, AC008522.1, ACTG1, STMN4, EFNA2, TFAP2A, CELF3, ANO8, RP11-680H20.1, GREB1L, MAB21L2, CCDC92B, ZNF316,
CRMP1, FNDC5, MAB21L1, NHLH1, CHRNA3, AFAP1, AC074121.4, APC2, ZMIZ1, SEMA6C, PPP1R12BP1, RP11-399N22.3, CACNG4, MYL6P4, VANGL2, CD24, FBN3, GMIP, GDF11, CELSR3, CSAG1, NSG1, RBM20, TRIM67, GRIN2D,
CSNK1E, DDAH2, ARK2C, ETV3L, TAGLN3, EBF1, MARCKSL1, RAI1, PBX3, PTPRS, SCRT1, RBFOX2, DCAF8L2, CARMIL3, DNAJB5, DPYSL4, GOLGA2P7, AFDN, DISP3, SMARCA4, ATAT1, B4GALNT4, AC004987.10, MEX3A, SHROOM2,
FGF18, ONECUT3, CTD-2575K13.6, PLXNA1, AC073465.3, EIF4G2, JPT1, FAM171A2, CACNA1H, INSM1, PBX2P1, MATCAP1, ADGRG1, PPP1R1A, CBFA2T2, DOT1L, FNBP1L, MIDN, NEFM, AUTS2, DCHS1, PBX2, STMN2, CHD4, CBLB,
COMMD3, ZNF618, PRKAR1AP1, ST8SIA2, TACC2, PIK3R3, POU3F1, MYT1, TMEFF1, PPP1R18, GNG2, BAHCC1, NMS, MSI1, MN1, LDB1, BRSK2, SALL2, SPAG8, GCNA, TUBA1A, EVL, PCDHB2, TENM2, KCNH2,
ZSWIM4, ZFTA, KHSRPP1, CYP26B1, ILF3, SEPTIN6, SLC35E2B, VPS37D, MEIS2, ANKRD13B, AC104843.3, ROBO1, SRRM4, MVB12B, RP1-95L4.3, NIPA2P5, PKIA, EEF1A1, NKAIN4, SLC32A1, PTMS, NONO, LMBR1L, TTYH3, PCSK4,
CCNI, JUND, CATSPERQ, SINHCAF, WFIKKN1, CACNA2D2, LIN28A, RNF44, EEF1G, NCAM1, EPHB2, EBF2, DRAXIN, RP11-708H21.1, BRD3, DBX1, SRGAP3, RP5-874C20.8, RPL12P40, RP11-588L15.1, IGSF3, SLC25A29, EVX2, ZNF821, ZFHX4,
H1-0, RPS11, ADAMTS10, MICAL1, DUSP4, IGFBPL1, USP22, LIN28B, BCL7A, PODXL2, STRN4, L1CAM, PTP4A1, ZNF697, GIGYF1, RASA4B, MACROH2A2, ARL4AP1, ZBTB12, TRIM28, CAMSAP3, ZNF738, SKIDA1, PIK3C2B, WNT9A,
EHMT2, CCNL2, CDH24, TSPAN11, RP13-228J13.8, SEMA3F, BASP1, NIPSNAP1, TRAF4, UBA1, NSD2, BRD1, PROCA1, NDUFB4P11, CNTFR, HDAC2, CNTN2, AGRN, CTD-2302E22.1, ETFB, CD8A, SUMO2P17, ARSD, KDM5B, CEP170,
EVX1, RP11-185N2.1, DCAF7, PRRC2B, MMP15, TMEM200B, GARIN1B, FEZF1, ONECUT2, KMT5C, ARID1A, ZSCAN9, CTD-3088G3.8, FUBP1, USP9YP4, OTX2, JARID2, IRS4, MEX3B, CILK1, POU2F2, NXPH4, REM2, LLGL1, SCUBE1
